Disease: plague
Species: Rattus norvegicus
Database: Rat Genome Database disease ontology annotations
Description: A primary bacterial infectious disease that results in infection, located in lymph node, located in vasculature or located in lungs, has material basis in Yersinia pestis, which is transmitted by oriental rat flea (Xenopsylla cheopis) infected by feeding on rodents and other mammals, transmitted by air, transmitted by direct contact or transmitted by ingestion of contaminated undercooked food.
Identifier: DOID:3482
Synonyms: Black Plague; black plagues; Meningeal Plague; Meningeal Plagues; Pulmonic Plague; pulmonic plagues
Parent terms: is a primary bacterial infectious disease; is a Yersinia Infections
Evidence codes: IAGP association of genotype and phenotype; IEP expression pattern; ISO sequence orthology

Genes annotated directly (5):
- Ccr5 (C-C motif chemokine receptor 5): resistance, IAGP PMID:18703167
- Cxcl1 (C-X-C motif chemokine ligand 1): ISO PMID:21356370
- Il17a (interleukin 17A): IEP PMID:20876291
- Il1b (interleukin 1 beta): ISO PMID:20565713
- Mavs (mitochondrial antiviral signaling protein): susceptibility, ISO PMID:25064677
